Organism: Homo sapiens
Source: miEAA, NPInter mature

microRNAs (7):
- hsa-miR-300
- hsa-miR-2110
- hsa-miR-4500
- hsa-miR-98-5p
- hsa-miR-4458
- hsa-miR-381-3p
- hsa-miR-4271

microRNA set: TNFSF9
